Organism: Homo sapiens
Source: Gene Ontology annotations
Aspect: biological process
Evidence codes: IBA biological aspect of ancestor; IDA direct assay; IEA electronic annotation; IMP mutant phenotype; ISS sequence or structural similarity

Genes annotated directly (11):
- ABCA3 (ATP binding cassette subfamily A member 3): involved in, ISS; IEA
- ADGRF5 (adhesion G protein-coupled receptor F5): involved in, IBA
- BPIFA1 (BPI fold containing family A member 1): involved in, IDA PMID:23499554; IBA
- BPIFA4P (BPI fold containing family A member 4, pseudogene): involved in, IBA
- CTSH (cathepsin H): involved in, IDA PMID:18216060
- MBL2 (mannose binding lectin 2): involved in, IBA
- NAPSA (napsin A aspartic peptidase): involved in, IDA PMID:18216060
- OAS1 (2'-5'-oligoadenylate synthetase 1): involved in, IMP (part of alveolar macrophage) PMID:29455859
- RCN3 (reticulocalbin 3): involved in, ISS; IEA
- SFTPD: involved in, IDA PMID:19265061; IMP PMID:9751757; IBA; IEA
- VEGFA (vascular endothelial growth factor A): involved in, ISS

Further genes annotated to more specific terms (2):
TMEM63B, TMEM63A

GO term: surfactant homeostasis
Any process involved in the maintenance of a steady-state level of a surface-active agent that maintains the surface tension of a liquid.
Identifier: GO:0043129
Parent terms: is a multicellular organismal-level chemical homeostasis
Child terms with annotated genes: surfactant secretion (2)
